DNA cytosine deamination
Gallus gallus, Gene Ontology annotations

The removal of an amino group from a cytosine residue in DNA, forming a uracil residue.

Identifier: GO:0070383
Parent terms: is a DNA deamination
Aspect: biological process
Evidence codes: IBA biological aspect of ancestor; IEA electronic annotation

Genes annotated directly (2):
- AICDA (activation induced cytidine deaminase): involved in, IBA
- CDADC1 (cytidine and dCMP deaminase domain containing 1): involved in, IEA
